Multisystemic smooth muscle dysfunction syndrome
Homo sapiens, Orphanet rare diseases and associated genes

A rare, genetic, vascular disease characterized by congenital dysfunction of smooth muscle throughout the body, manifesting with cerebrovascular disease, aortic anomalies, intestinal hypoperistalsis, hypotonic bladder, and pulmonary hypertension. Congenital mid-dilated pupils non-reactive to light associated with a large, persistent patent ductus arteriosus are characteristic hallmarks of the disease.

Identifier: ORPHA:404463
Parent terms: is a Rare disease involving intestinal motility; is a Genetic central nervous system and retinal vascular disease; is a Rare genetic disorder of the pupil; is a Rare genetic urogenital disease; is a Rare disease with thoracic aortic aneurysm and aortic dissection; is a Rare central nervous system and retinal vascular disease; is a Syndrome with pulmonary hypertension as a major feature; is a Rare urogenital disease; is a Rare disorder of the pupil

Associated genes (1):
- ACTA2 (actin alpha 2, smooth muscle): disease-causing germline mutation(s), PMID:20734336
